Organism: Schizosaccharomyces pombe
Source: PomBase single-locus phenotype annotations

Genes whose perturbation gives this phenotype (2):
- rqh1 (RecQ type DNA helicase Rqh1): rad12-502 (amino_acid_mutation, Not assayed or wild type, cell growth assay) PMID:9566891; rqh1::ura4 (disruption, Not assayed or wild type, cell growth assay) PMID:9566891
- hst4 (histone deacetylase, Sirtuin family, NAD-dependent Hst4): hst4delta (deletion, cell growth assay) PMID:18344406

Phenotype: loss of viability following cellular response to ionizing radiation
A cell population phenotype in which a smaller than normal proportion of cells in the population remains viable after exposure to ionizing radiation.
Identifier: FYPO:0007142
Synonyms: decreased viability following cellular response to ionizing radiation; loss of cell population viability following cellular response to ionizing radiation; loss of viability following cellular response to IR; loss of viability following ionizing radiation exposure; reduced viability following cellular response to ionizing radiation
Parent terms: is a abnormal phenotype; is a cell population viability
